RNA-binding protein and cell line: HNRNPL HepG2
Species: Homo sapiens
Database: ENCODE eCLIP, as collected in the RBP Gene Set Collection v1.0
Content: genes whose RNA carries reproducible eCLIP peaks of the protein in the named cell line

Bound RNAs (2233):
MTMR3, NEK3, LARP1, SH3BP4, NKAPP1, CASK, CERS5, ARRB2, ERRFI1-DT, ELL2, PCNT, CDK13, ENOSF1, SLC2A14, FBXW7, KCTD2, SLC2A9, TBCA, ACSM3, CLEC16A, NUP35, CDK5RAP1, GBE1, SRSF4, ZRANB3,
TULP4, IFNAR1, UGT2A3, KANTR, PTPRM, NBAS, ZNF235, TRIM26, SUMF1, ATP9A, ARMC8, PTPRK, ANKIB1, SEMA6A, MYLK, MTR, PSMA6, CD46, MACROH2A2, PPP4R4, MAP2K4, CAMKMT, ARSB, RALGAPA1, FOXJ3,
ZBTB1, PFKFB4, KYAT1, RNGTT, RTEL1, LINC01515, CEP350, CDKAL1, RRAGB, COL18A1, RIN2, CYP2J2, CES1, SLC25A15, SETD4, KYNU, HNF1A, ASPSCR1, ATXN7L1, ARID5B, TCTN3, INTS4, INTU, SESN2, TPTEP2,
CHN2, RRAS2, ASXL1, TGFB1, TM4SF1, AGO2, DGKA, HIPK3, ECI2, TBL1XR1, UBE2E1, SDK1, RASA1, ARMC2, TMEM120B, SNX2, DIDO1, NEAT1, FLVCR1, PRKAB2, ZNF652, MORF4L2, CCDC144NL, KIAA1958, RAB30-DT,
MAPK14, NHSL3, ASS1, SLC35D2, ARID1A, RPAP2, TMEM39A, STRBP, GARNL3, PEPD, MSANTD2, ARHGAP12, FUBP1, ATP2B1, LAP3, CDRT4, ZMYM4, ABTB2, MTATP6P1, MAPK6, CRYBB2P1, NAE1, TRNT1, PLOD2, WDR12,
LRRC27, NEK10, FKBP1B, XGY2, PLCB1, GGCX, HPS5, DUSP16, DCAF6, PRDX3, LARS2, ZNF445, MAP4K4, RPL23AP35, TLCD4-RWDD3, MACROD1, MCPH1, PTDSS1, MTND1P23, PPIG, ABI2, BLTP3A, TTC28, PARN, ZMYND11,
LIN28B, USP32, LINC01250, TPD52, MRE11, ATAD2, FBXO11, UACA, SPC25, SPTBN1, NUBPL, EPS8, CTDSPL2, NUDT7, EP400P1, ORC2, SLC9A8, UXS1, SERINC5, MAPRE2, TAF2, DRAM1, OXR1, PCMTD1, GAB2,
LZTFL1, N4BP2L1, DMAC2, NGEF, GSTO1, PIK3CA, ARFIP1, PEX14, TNRC6C, AK3, ZNF609, TSPEAR-AS1, NGLY1, ASXL2, RANBP3, PCSK6, NLK, L3HYPDH, TMEM74B, RNF128, LSS, UBE2V1, IL1R1, THRA, BCAR3-AS1,
INTS6, CERS6, SMARCAD1, RBM26, POLG, SFXN5, CARD10, ITM2B, MAPK8IP3, POC1B, CPNE1, LHFPL2, ACVR2B, IGF2R, VPS13D, PTCHD4, MLXIPL, TMEM144, XRN2, ZMYM2, PKN2, FNDC3A, DUXAP8, STX1B, PRDM16,
FOXN2, SH3D19, STX7, SRSF11, MYH10, PNPLA7, PLXDC2, TNS1, MGA, FARP2, DCBLD1, HEBP2, TTLL4, SH3YL1, IGF2BP3, RIN3, ESYT2, FOSL2, AP1AR, ZNF117, SUPT3H, ASAP2, VMP1, PIGF, LINC-PINT,
CALD1, CNNM4, EEF2K, TSPAN9, RALGPS1, HECTD1, RHPN2, APOH, PPP4C, NDUFA10, LINC02937, EFCAB13-DT, DLEU1, DYSF, NREP, MAGI2, RAB11FIP3, TMEM182, CACNA2D4, SAMD4A, ORC3, CNIH3, ATG7, AGPAT3, BARD1,
NCDN, RNF19A, ZNF638, ZFR, CDK8, PCDHGA1, CENPI, TPM1, SLC38A4-AS1, ADARB1, ARRB1, PTP4A3, NAP1L1, LRIG2, BANP, SLC13A3, CAMK2N1, COPS5, PRRC2C, FNIP1, KLB, FYTTD1, TRIP12, ZBED3, PPP3CB,
SCAF4, COP1, EPC1, TMEM45B, CXADR, ASMTL, FAM193A, GMDS-DT, SNX24, GPC6, MATN3, HELZ, METTL21A, UBXN2A, ADSS1, TLE1, HMGA2, KDM6A, TANGO2, IFRD1, COL4A5, SERPINA7, DOCK1, AHDC1, BHMT2,
SYNJ2, LSM14A, PSPC1, LMTK1, EVA1A, BLTP1, IMMP2L, ANKRD36, PCGF3-AS1, RASGRF1, TCF3, SHANK3, CCDC93, INSR, ZNF182, EFCAB11, PPP1R42, ALG14, ANKRD36B, RASGRF2, PCDHGB1, TRAPPC12, FAF1, PCBP4, NCKAP1,
UBE2D2, TBC1D8, ANXA2, ASTN2, ANKS1A, NRIP1, LRRC37A4P, ITGB1, KRT8, ATP11A, CLASP1, AKAP13, ASPH, LDHA, R3HDM2, LINC03009, SIAH1, RASGRF2-AS1, MBD2, MARK3, TRIM14, COX15, RNF213, ZIM2, EIF4E2,
MGRN1, ILKAP, ATXN7, PWWP2B, SLC22A3, SPTSSA, NUTM2B-AS1, VPS41, PHF21A, CEP295NL, PTPN4, ZNF248, BAZ2B, DDR1, ITGB5, EPHX2, ERBIN, ENPP1, ZFP64, SNHG22, CHST15, KRCC1, JRK, WDR45B, HECTD4,
ERC1, ELP3, LGR5, LINC00511, THRB, EGLN3, ARFGEF2, DPP4, PECR, RMDN1, ZNF529, WDR33, PMM2, NSD2, SNX30, PRDX6-AS1, PAICS, RNF115, PKDCC, WNK2, TCAF1, EXT1, VIL1, ATF2, MAP3K2,
FTX, CREB1, PPIH, COBL, XPNPEP1, PAFAH1B1, ATP2C1, ZNF644, DDX6, MIR6769A, BRCA1, GSE1, NUMB, CENPK, BMP4, PRMT3, ZNF84, COPG1, BRI3BP, ITGA2, NUDT3, MXI1, EMC2, HSDL2, LINC01118,
PHLPP1, CPPED1, FBXO28, SKP2, LPCAT2, OS9, ZNF444, ABAT, GPATCH8, NR2F1, ZIM2-AS1, TFEB, SLC19A1, URI1, CILK1, CEP112, NRBP2, ESPN, FAM117B, NR1H4, COX6C, PRRC1, ZFP30, TENT2, IARS1,
CRIM1, RPS6KB1, BPHL, TMEM183A, SMG1, KIFC3, KDM4B, MYD88, TTC27, HSD17B11, TERF2IP, TMED2, GAB1, L3MBTL4, TRMT13, SLC7A1, TTC38, TMCC1, LRBA, MRPS31P4, HLF, RNASEH2B, ZNF12, PTTG1IP, INVS,
ETV5, TLCD4, CLEC2D, OGDH, CAND1, ARHGEF10L, NFIX, SMYD3, DPYSL2, COA1, STIM1, EXOC4, ARPP19, MAP4K3-DT, DDAH1, ZNF236, CAST, PRR5, NUP50-DT, APOOL, SMAD7, BCAS3, NOS1AP, C2orf42, TRAPPC9,
ATE1, PAM, RTEL1-TNFRSF6B, SLC25A13, ITGA6, DBI, ZDHHC20, ZNF24, CCDC50, PVR, NFIC, SNHG16, CPB2, ENAH, UBR4, ZHX2, LYPLA1, EVC, GALM, SLC8B1, ZNF710, LURAP1L, ACYP1, PAM16, LCORL,
TSPAN10, MIR4713HG, CASC9, GDPD5, ZNF655, GRAMD4, ZSWIM5, SPSB1, KPNA1, ZC3H7A, USP9Y, BDH1, PPP2R1B, ELMO2, STAT1, FHL2, SYNJ2BP-COX16, MAGI3, PRANCR, LINC02008, KDM1A, PHF20, SLC44A5, NUSAP1, MTTP,
ICE2, ANKMY1, NSUN6, PARP4, SCMH1, UNC50, IMPA2, PARAIL, C4BPB, CEP104, ABCC6P1, PHKB, TNRC18, C5, RNF123, MIS18BP1, KMT2C, CPSF3, GCNT2, CASP4, OBSL1, DSCAML1, RAB10, RNASET2, RAI14,
CFDP1, FRMD3, PKD2, FGL1, ZNF394, EXOC2, B4GALT1, ZNRF1, PTAFR, PDGFC, EIF3L, DIS3L2, TGIF2-RAB5IF, MTREX, CABIN1, EPG5, PYGL, USP10, TTLL3, ZNF100, EPS8L3, SLC39A11, MTAP, CRIP3, SKP1,
ARHGEF40, FAM107B, RRP36, NHSL1, DNAJC3, CYP4F12, STARD4, CAPZA2, ARB2A, CHD9, HSD17B4, EPM2A, NR2F1-AS1, UROC1, ITIH2, CNDP2, ZFHX3, LINC00963, LUC7L, ERV3-1, SELENOF, ZEB1, ANKRD12, SMAD4, ELP4,
FLNB, ABCA11P, IL1RAP, COG3, SLC2A1-DT, KDM4C, Vault, MAML2, ANAPC10, H2AC6, FIRRE, SSBP3, LINC01310, PRR5-ARHGAP8, PLEKHG2, ARHGAP18, ZBTB44, CCDC18-AS1, DOCK7-DT, DNTTIP2, ZC3H8, BABAM2, ANKRD36C, SH3TC1, KIAA0319L,
ZNF133, CUL4A, RRM2, C3, ITPR2, ATG12, CCNY, MAP4K5, TBL1X, CASP8, MIPOL1, SFXN2, CLIC4, MYO1D, PRH1, ZNF362, ZSCAN25, THRAP3, CHPT1, LINC01473, KIAA1671, ANKRD40, RAVER1, UBE2O, MNAT1,
LTBR, ANKRD28, TSHZ1, RALGAPA2, NPM1, C16orf95, TRMT11, DNAJB12, DNAI4, DYM, TNKS, PEDS1-UBE2V1, ZFC3H1, PURPL, PDPR2P, POM121, SCAF8, RFC3, DFFB, DAAM1, PCID2, ZFHX2-AS1, EIF4G3, ELK4, PCAT7,
LARP1B, DHFR, PFKL, SGK2, NFE2L2, TATDN1, PRR4, WDR44, HUWE1, SELENOP, ZCCHC24, NUF2, GASK1B-AS1, BCAT1, TGFBR2, VAV2, NSMCE2, ZNF33B, PCBP1-AS1, TARBP1, JPX, TNFRSF10D, SUGCT, LMAN1, SMURF2,
SDC2, KCNIP2, PRKAR1B, TMEM87A, CLMN, RABGAP1, CEP250, PDE9A, ACSS2, ATIC, FLJ42393, PIK3C3, NFAT5, ZNF8-ERVK3-1, ZSCAN30, CEP128, ANXA4, RBM6, LINC01019, UBE3C, BTBD7, PPP4R1, SHB, CMIP, ANKHD1-EIF4EBP3,
SCFD1, ZNF45-AS1, SETD2, CHD2, USP34, EVL, PDE4D, SREBF2, TTC6, SEC31A, PRRG1, CEP57, H2BC15, LINC02481, RNF185, SLC12A6, RBM5, FAM120A, MMADHC-DT, RNF24, ATP13A3, ZFAND3, HSD17B7P2, PRPF3, NCK2,
GTF2H3, LRRC28, RAD18, MAN2A1, C9orf85, WHAMMP4, MIR924HG, ARHGAP26, EMILIN2, FKTN, FBXO9, PCDHGA5, NEU3, PCNX4, CCDC28A, GIGYF2, TUBGCP3, NT5DC1, ATXN1, RNF111, PPP6R3, NFIA, PPM1H, PLAG1, DSP,
TMEM98, USP12, SLC22A9, SLC44A3-AS1, POLR1A, WDR37, TPRA1, BTF3L4, NCAPG, MED1, CD302, RAB7A, SMLR1, HISLA, PPP1R9B, MGST2, DOCK7, H1-10-AS1, NAPB, FOXP4-AS1, A2M, TF, SMYD2, PAWR, CD99P1,
TSEN15, ERRFI1, HCG18, MRPS11, AFF4, PLD1, TASP1, SENP6, ACTN1, PDIA5, FAR2P1, SORL1, UBE2D3, SMG6, VPS13A, ACSL3, SEC23A, WNK1, LYRM7, FST, RPS4Y1, SPAG9, EHBP1, PTBP2, MAP3K7,
RASSF4, TOM1, DIP2C, RREB1, EPB41L5, STK10, IDE, ELF1, CCNYL1, ACYP2, TTC21B, GRTP1, ZNF337, ATP6V0D1-DT, MALT1, FAM156A, PPP1R9A, NR2F2-AS1, ERVK3-1, PLBD2, DCAF16, SPTLC3, FBRSL1, STAU1, CDC14B,
PLD3, EOLA2-DT, ZNF518A, PPP4R3A, NPSR1-AS1, TCEA3, CREB3L3, ACADSB, CPD, DOCK6, PNISR, WWC2, TMEM168, IGF1R, C1RL, DRC8, HDLBP, HERC4, ADGRA3, PTP4A1, FERMT2, ENTPD1-AS1, GGPS1, LONP2, PPIP5K2,
BICC1, AP3S1, SNX33, NGDN, CSNK1G3, TMEM63B, TBC1D23, LATS1, IGFBP1, USP22, SOBP, ZNF654, TRIM25, ABLIM1, UPF3B, FBXO16, PRKDC, ENTPD6, NBEA, TJP1, ADGRD1, HAVCR1, PSMF1, EGFR, NINJ2,
FAM168A, MAPK1, TMEM181, TNFSF4, PLPP3, SLC2A2, RN7SL674P, MCCC1, SNX29, FNBP1L, RBMS1, COG6, TGDS, RPL7L1, MAGI2-AS3, MUC3A, DYNLRB2-AS1, EXOC6B, MLYCD, RHEB, TRRAP, TYW5, TMT1A, UBR3, RB1CC1,
SKI, BMF, MAP3K13, GARS1-DT, XPO1, SMARCA1, DHRSX, AKAP11, CSNK1D, LMCD1-AS1, CALCOCO1, PIK3CB, STXBP6, DYNLT2B, ZNF189, NXN, LCN12, UTRN, ACSF3, LMO7, ERMARD, PLEKHA1, MYLK-AS1, RALA, SVIL-AS1,
ARHGAP5, PAN3, OSBPL3, RBFOX2, ME2, CAMK2D, POFUT3, EPM2AIP1, CTBP1, GART, RNASE4, AFP, RRP7BP, MBTD1, VGLL4, MICU1, TAB2, KIAA1328, CDV3, CTNNA1, AGO3, ATP2B2, FGFRL1, ALPK2, RAPGEF5,
ADAMTS10, USP53, XRCC5, SLC22A23, DIRC3, LPP, GTF2IRD1, FHIT, BIRC6, RTF2, RAB33B-AS1, CHD1L, LPCAT1, FKBP1A, TRPC1, LRMDA, OSBPL10, SLC23A2, IL6ST, ZNF383, STK38L, SHANK2, HEATR5A, KIAA1217, RBBP8,
INPP5A, ZNF33A, CORO7-PAM16, LDLRAD4, PHF2, KIF1B, FOXP1, ZNF292, MED23, SP140L, ZNF331, UBA6-DT, AUH, SIGMAR1, TPGS1, TTC12, PLEKHA2, RAD52, SLC13A5, HGD, GALNT2, JPH2, BBX, ACADM, NEDD9,
ACOX1, JARID2, PLAC8, ZNF791, MACF1, LRP5L, ACBD6, OXNAD1, RAD51B, LINC00907, PCDHGA4, UBE3A, PIEZO2, EMP2, RPH3AL, DENND5A, TAFA5, SEC22A, PLXNC1, MATCAP1, SNTB1, TTC1, JMJD1C, BCAR1, MIX23,
PIGZ, ANXA6, DDX18, CNOT2, ATF6, MBNL2, APOB, SBF2-AS1, RTTN, MCEE, TTC19, SP3, RHBDF2, PRPF40B, USP3, GPC3, RAP1A, EIPR1, ANAPC16, HNF4A, LARGE1, PCDHGA3, ACOX3, KDM3B, GREB1,
ATAD3B, NACC2, SERGEF, SH3KBP1, EPB41L2, FANCC, RILPL1, SRCIN1, ATAD3A, CASD1, DYRK1A, DIP2B, CGGBP1, ANKAR, ERCC8, POU5F2, SFXN1, LZTS2, MET, SERPINB6, ROCK2, OSBPL9, CCDC162P, EPS15L1, FARP1,
DHCR7, NCAL1, USP30, OXSR1, CDK6, RN7SL328P, TPTEP2-CSNK1E, HNRNPU, PCCA, GNG4, PDE7A, NOP58, SLC25A12, NUP153, NCOA4, TTI1, MON2, INS-IGF2, SNX25, ADK, RB1, MIDN, AAMDC, LINC01128, SCARB1,
SYN3, PPARG, SULT1C2, INF2, IDH2, COG7, FAM171A1, KIF21A, ZNF839, PIP5K1B, NARS2, CLHC1, METTL8, SLC10A7, ABLIM3, ROBO1, RSRC1, MRPS9, RALGAPB, TFPI, SORCS2, NCAPD2, GAS2, LSM7, EHHADH,
SESN1, ACIN1, PRKAA1, EIF2AK2, VAX2, FYCO1, HK2, NMT1, FRK, SS18, PDLIM5, UBE2H, DNAJC15, HMGN4, HPCAL1, LINC01948, ZNF708, GDE1, RHOBTB1, EXOC6, FAM13A, TAF1, SMAD3-DT, ZNF587B, FRAS1,
SHROOM2, POLA1, KIDINS220, ARHGAP17, RNF220, CKMT2-AS1, KLF12, TIA1, MUC20-OT1, TRAK1, UCK2, SCD, HNRNPF, PSMD14, KATNAL1, DIP2C-AS1, TRIOBP, ZNF827, NDRG1, EDA, TRAM2, DPY30, HS3ST3B1, SETBP1, RC3H2,
ZDHHC14, RPRD1B, TNS3, PCNX1, OLA1, RHOXF1, ZBTB20, RAPGEF1, ELOVL2, ZNF721, UQCC1, BAIAP2, FOXK2, APBB2, ARID4A, GTF2H2C, ZNF407, LATS2, RHOQ, NQO2, EDA2R, ZNF782, THOC2, ABL2, HMG20A,
EYA3, ELOVL6, QTGAL, ETV4, COX10-DT, OSMR-DT, DLD, SORT1, SMURF2P1, KDM7A, NKTR, GAREM1, SENP1, ZC3H12C, BKGD, PRAG1, FILIP1L, RUVBL1, ATP9B, TTC28-AS1, DNAJC1, YEATS2, SMG7, KIZ, WTAP,
PCMT1, ZNF385B, AMER1, MRPL42, POLA2, CCDC82, EEPD1, UQCRC1, BCR, ZSWIM1, USP49, DCAF8, R3HDM1, AFF1, RPSAP52, ADGRG6, MIOS, ARL6IP6, SMAD2, DHRS3, ATP10A, TTF1, ABCA1, NDUFS1, DUSP9,
PSMA1, STK32C, LRRFIP1, SOX9-AS1, DEPTOR, ST3GAL6, ASH1L, CXXC5, ANKRD17, TANK, ECT2, DPY19L1P1, CKAP2, DAP, ILRUN, APRG1, SMIM17, SIRT5, LRRC8D, CDKL3, CSGALNACT1, RECK, MYO1E, TRPM4, PRTG,
GTPBP6, CYP51A1, ELP2, CYB5A, COX16, GEN1, TBC1D14, DGKG, LIN7A, SLC9B2, CAMTA1, LPIN2, SLC35F5, DZIP1, ARAP1, TNFSF14, PLEKHM1, TCF12, ERBB3, LINC00674, ZFAND1, USP19, TPP1, MAP3K4, MARCHF7,
RAPGEF2, MED24, WASL, LGR4, CEMIP2, ZNF75D, LINC01572, ZNF124, DYNC2I1, ARPC4-TTLL3, SORBS1, KATNIP, LINC01234, EPHA2, TET2, CDHR3, PCGF5, ATRX, CDH2, RAB18, PEAK1, CD2AP, RAB2B, GTF3C1, ZNF91,
AGAP3, RAB5IF, PDS5A, PRDM15, YWHAE, TPP2, HNMT, AHR, EPS15, SAMTOR, ATG13, MAP2K3, SLC67A2, MTA3, HDAC11, PRKY, HAAO, FBXL18, AIMP2, FIGN, RMND1, RBPMS, USP31, EBP, ATP6V0A1,
SNX9, LARP4B, SND1, CLYBL, ABCC6, GNG5, RAP1B, TBCD, CHCHD3, CUL1, KANSL1, TMPRSS6, APTR, RBBP9, UBA6, ISM2, BPTF, ECHDC2, VPS37A, SNHG14, PARD3B, LINC01376, GOLPH3, FREM1, PEG3,
CREM, KLC1, STX18-AS1, SLC1A5, TMEM106B, SLC9D1, ZFAT, STAT5B, ATRN, PTS, CBLB, EHMT1, BRIP1, CFI, CHORDC1, PISD, TRPC4AP, DCAF7, UBE2J2, TTYH3, RPTOR, MSI2, ZNF134, NBR1, NEDD4L,
TMEM184A, TAF1B, UBN2, USP40, ITCH, TVP23C-CDRT4, PVT1, TASOR2, ARID4B, TNKS2, VSNL1, MGAT4A, DCAF17, DENND5B, TPT1-AS1, PPFIBP1, TNFRSF21, PEX3, TOGARAM1, PSMD6-AS1, TBC1D22A, ZBTB7A, HNRNPLL, RBM25, TNFAIP8,
MAGI1-IT1, WDR11, KIF12, ARID1B, COX11, KDELR2, YTHDC2, TNRC6A, TIRAP, NPC1, MBNL1, ZNF496, GPT2, OTUD5, HIVEP1, NUP210, DEPDC1B, TMPRSS5, KYAT3, METTL9, CUL3, DOCK5, FAHD1, PPFIBP2, EGLN1,
HS2ST1, TMEM14B, HEG1, MED13L, SMAD3, STARD13, SLC25A46, SLC20A2, TBC1D12, AIG1, SPOPL-DT, GRAMD2B, ACSL5, RFX3, POT1, SLC7A11, MRTFB, DLGAP4, SEPTIN7P13, PPARA, ZC3H18, FAM114A1, PER2, ADIPOR2, NUDCD3,
RBP5, LRP5, F7, NHLRC2, CBFA2T2, G2E3, GMDS, REV3L, APLP2, KIF9-AS1, PSAT1, MOSMO, SAR1A, LMBR1, DCP1A, SBF2, QKI, CASC19, WDFY3, SCARA3, TBC1D5, CALCRL-AS1, MTND4P12, TPGS2, MREG,
TSC22D4, TRIO, GPR35, HTT, KLHL14, MRPS28, FER, USP24, LTBP3, TRIM44, GOLGB1, GKAP1, SUCLG2, CP, VAPB, MYO19, SLC71A3P, ZDHHC2, XIAP, PRKACB, LINC01278, CEP192-DT, AIMP1, BTAF1, SLC7A6,
SMAP1, PKP4, DAB1, ZNF33BP1, PTK2, TGFBRAP1, PRELID2, SRGAP2, ITIH5, FBXO21, IL7, SRP54, SYTL1, KIF11, FANCL, DENND4A, LRPPRC, APOL2, UBE4B, ERLEC1, FARS2, SESTD1, GOPC, SYNJ2BP, RALY,
MALRD1, CHST13, SEMA6B, FGGY, PLCXD1, NR6A1, PRKCZ, KPNA4, ADH6, AACS, SDC3, PLEKHA5, PPHLN1, ALS2, ONECUT1, GLS, RERE, FBXW11, CHKA, NAXD, SMARCE1, ATXN2, ADAT2, KLF7, PHACTR2,
TXNRD3, PTEN, RAD54L2, ZMIZ1, CPE, SLC38A9, PVALEF, KCTD9, IQGAP2, TMX3, INTS7, ADAM9, RAB28, FNBP4, RORA, LRRTM4, ATP7B, MLLT10, TM4SF19-DYNLT2B, THAP4, SYNE3, CNN3-DT, SLCO4C1, LINC02987, MRPS25,
LRRFIP2, ARHGAP39, CD99, PLEKHA7, CSNK1A1, CEP192, LINC00630, SIK3, SNRNP40, MTUS1, FAXDC2, PTPRG, EPAS1, TDRP, USP7, PCDHGA2, FMNL2, LINC01399, NT5C2, COQ8A, DDT, MGAT5, EMSY, ERI3, YLPM1,
ZBTB46, HSD17B14, CCDC85C, PHF14, IGF2, TTC7A, MIA2, DRG1, DLC1, GLUD1, CTDSPL, ETFA, CLCN6, RO60, MEMO1, NLGN2, TTC17, MKLN1, ZNF516, KIAA0232, ABL1, ARHGEF28, CRLS1, TMED2-DT, CCDC57,
RARS2, JADE2, SDCBP2-AS1, MTCL2, MCF2L, GOLGA4, AFDN, SLMAP, AFG2A, CATSPERG, C1QTNF3-AMACR, ALG12, C2orf69, RELN, ALCAM, STXBP4, SEPTIN2, SCAF11, PIGU, UGGT2, PSMD1, XYLB, HP1BP3, EXOSC3, FCHSD2,
METAP1D, ADAMTS6, STK39, CFAP74, AVL9, ARL5A, SLC25A36, KCNQ1OT1, BCOR, DLEU2, ATXN3, PLCG1, GNE, SNAP29, TLK1, HPS3, SLF2, RAP1GAP, TIMP2, C8orf44-SGK3, NDUFS3, UBR2, PRKN, MAN1A1, EIF2AK3,
MTFR1, RGS3, DDX51, SPRED2, COBLL1, DEPDC5, LINC02600, TBC1D1, DST, MAGI1, SINHCAF, SSUH2, TCF7L2, STXBP5, ARHGEF16, ABHD6, SEPTIN6, MTND2P28, TMED5, TGS1, DTX2P1-UPK3BP1-PMS2P11, BZW2, RMP64, SOX5, HS6ST1,
HAGLR, BBS2, HYAL1, CPSF6, SLC27A5, ZNF83, CREB3L2, ZNF148, MYO18A, TMEM242, ZC4H2, TERF2, LNP1, SRC, BOD1L1, PLEKHM3, FAM182A, DENND1A, PLG, PLCXD2, ITIH3, CUX1, TM9SF2, KIF13A, BCLAF1,
DOK6, ACSL4, ZNF107, SOS1, ANG, C1GALT1, PROX1, APP, HOXA3, IMMP1L, UGP2, SEPSECS-DT, SLC5A9, IGF2BP2, TM9SF3, RUNX1, LAS1L, HADHA, CKAP5, RBM19, CRYL1, DQX1, IGLON5, PTPDC1, TGFBR3,
HNF4G, KDM2A, NUP98, LAMTOR1, ZFAND6, TFB1M, DAGLB, ZMYND8, ADGRG1, FOXO1, MAST1, WAPL, NIFK-AS1, CYP4V2, NKD1, SPOPL, AGFG1, PTPRN2, TMEM135, DCDC2, BBS10, NIPBL, GMPS, TSNARE1, CDS1,
UFM1, GRK5, SLC2A1, SGTA, PHF3, CRADD, NCEH1, TUBD1, IRF2, LRCH3, AOPEP, THAP6, RICTOR, THOP1, CYP4F11, MARCHF6, RFX7, TBKBP1, CYGB, CMC1, BLCAP, PTPN12, NCOR2, RLF, MSH5,
TPCN2, CALU, MBIP, SNAPC3, FUBP3, ZNF586, MAPT, SGPL1, CYTOR, MBP, JAK1, SHC2, CAVIN2-AS1, COL27A1, EED, MACROH2A1, SPIRE1, SCART1, TMEM123, MASP2, UBE2Q1, DLG1, ZC3HAV1, GPCPD1, PMS1,
RPS6KA2, ASMER1, TMEM143, HPN, THAP10, HIPK2, JADE3, FN1, PLPPR1, ASB3, TRIM24, CHD6, ACACA, TET1, ATXN10, CAAP1, HNRNPUL1, STYXL1, ACSS3, ST3GAL4, SH3PXD2A, LMF1, PPP5C, RPRD2, CDC73,
NPAS2, RIC1, TMEM131, GNAQ, RNMT, FOXN3, PCDHGB2, COG5, PAH, PNO1, UBE2R2, MFN1, TEAD1, NIPA1, OTUD7A, VPS54, WWP1, WWOX, PRKRIP1, DGKD, TAS2R14, HIVEP2, HMBOX1, METTL15, NSD3,
NUBP1, LARS1, POLK, TNRC6B, SPTAN1, LRCH1, HSD17B12, CHD7, LPA, CBR4, MAP4K3, SUCLA2, HSPA12A, KLHL23, PITPNM2, ZC3H11A, ZRANB1, LINC02542, FAT1, MAP2K2, SMAD9, PDE8A, PFKFB1, LRRC1, A1CF,
LRRC59, PUS10, TRIM33, RAB17, CDK19, RAD54L, COA8, TPST1, AGPS, RAB3GAP1, LINC01484, C3orf86P, PIKFYVE, CASC3, DMTN, MBLAC2, SEC24D, SPIDR, NCOA7, SRPK2, SELENOI, SCN9A, MERTK, HABP4, RNF149,
DNAAF5, WDR27, CCDC12, PHLDB2, TRAF3IP2-AS1, FBN3, ABHD14B, DAZAP1, ZNF551, F5, FTO, P2RY8, NEK7, LY75-CD302, SUPT7L, PLSCR4, ABCD3, GABRE, MBD5, PARD3, PPARGC1A, FNDC3B, GNL1, QRICH1, RCOR1,
CES1P1, SHPRH, ZNF767P, LINC02476, CSTF3, PTAR1, LSM1, XXYLT1, PI4K2B, MEF2A, FRYL, SEMA4D, TXNRD1, ERGIC1, MED27, SEPTIN9, TVP23C, TBCK, GPAM, CCR6, ZNF146, DAPK1, SLC7A2, FAM135A, LDAH,
TUT4, WDFY2, ZCCHC14, LINC00261, TMEM165, PEX26, NUMBL, LINC02428, KMT2A, SHKBP1, TM9SF4, CDCA2, WWTR1, TRPM7, ATL2, SHTN1, HIBCH, ABTB3, PNCK, NAPA, SPG11, KLHL28, SPATS2L, CCNC, PTPRA,
MAD1L1, SRPK1, TJP2, DNAH14, ALDH4A1, CCDC144NL-AS1, N4BP2L2, WDR43, METAP1, SCN1A, ST6GAL1, TBC1D4, CAMSAP3, PRKAA2, ERO1A, CNNM2, PIAS4, STX17, SPRY4-AS1, YME1L1, CCNB1IP1, IRAK2, DMD, MFSD11, BRWD3,
MCTP2, RTN4, NSL1, KALRN, ZNG1B, VPS13C, RPS6KA3, SERPINA5, PHKA2, REEP5, GPR160, ZNF800, TMEM87B, USP33, SVIL, STRN, HNRNPR, PDE3B, HEXIM2, LYRM4, ZKSCAN8, CLNS1A, RASA2, PUM2, PKIG,
DOCK4, UVRAG, ZDHHC13, BTG2, VAV3, ZNF395, RABGAP1L, UBE2K, MAN2B2, PLCD3, H6PD, MAMDC2-AS1, RSPRY1, WWP2, IBTK, ARK2N, BCL2L2-PABPN1, TSPYL2, RABGEF1, THUMPD2, EML4, ELL, TOX3, TBC1D9, HS3ST5,
TMC6, PTPRH, MPHOSPH10, FCHO2, LRP1, ABCC2, MGME1, HDAC4, IQSEC1, ZNRF3, EPB41, FASTKD2, SEC14L1, IDI1, PCM1, KMT2E, INTS2, LINC01341, RAD51AP1, DGUOK, FMO5, UCKL1, GTF2IP4, PTBP3, RPS10-NUDT3,
BRWD1, CARHSP1, CDYL, C8orf44, EEFSEC, TOP2A, LARP4, UBAC2, DHX8, F11, UBE2E3, TMEM51, SETD5, HIF1A, LIMS1, SLC16A1-AS1, PRORP, AFTPH, ITFG1, MTSS1, SORBS2, MSH5-SAPCD1, CSNK1G1, PIK3C2A, ENPP3,
SERPIND1, ANKRD11, PHYHIPL, NCOR1, CADM1, AGAP1, FAM133B, ZBED6
